# STEREOCILIUM TIP

Organism: Homo sapiens
Source: Enrichr library COMPARTMENTS Curated 2025
Set type: proteins located in a subcellular compartment
Resource: https://compartments.jensenlab.org/Search

Genes (13):
CDC14A CEACAM16 EPS8L2 ESPN ESPNL HOMER2 MORN4 MYO3A MYO3B PDZD7 STRC USH1C WHRN
